GO term: purine nucleoside transmembrane transport
Species: Escherichia coli K-12
Database: Gene Ontology annotations
Description: The process in which a purine nucleoside is transported across a membrane. A purine nucleoside is a purine base covalently bonded to a ribose or deoxyribose sugar.
Identifier: GO:0015860
Synonyms: purine nucleoside membrane transport
Parent terms: is a purine-containing compound transmembrane transport; is a nucleoside transmembrane transport
Aspect: biological process
Evidence codes: IEA electronic annotation; IMP mutant phenotype

Genes annotated directly (3):
- nepI (purine ribonucleoside exporter): acts upstream of or within, IMP PMID:16040204 | involved in, IEA
- nupG (nucleoside:H(+) symporter NupG): acts upstream of or within, IMP PMID:374403
- punC (purine nucleoside transporter PunC): involved in, IMP PMID:34413462
